GO term: female meiotic nuclear division
Species: Arabidopsis thaliana
Database: Gene Ontology annotations
Description: A cell cycle process by which the cell nucleus divides as part of a meiotic cell cycle in the female germline.
Identifier: GO:0007143
Parent terms: is a meiotic nuclear division; part of female gamete generation
Aspect: biological process
Evidence codes: IEA electronic annotation; IMP mutant phenotype

Genes annotated directly (6):
- RAD51C (RAS associated with diabetes protein 51C): acts upstream of or within, IMP PMID:15923332
- XRI1 (x-ray induced transcript 1): acts upstream of or within, IMP PMID:19187040 | involved in, IEA
- AT2G01990 (XRI1-like protein): involved in, IEA
- MCM8 (minichromosome maintenance 8): acts upstream of or within, IMP PMID:23300481
- MEI1 (transcription coactivator): acts upstream of or within, IMP PMID:12904209
- AtSPO22 (Tetratricopeptide repeat (TPR)-like superfamily protein): acts upstream of or within, IMP PMID:17530928
